Organism: Saccharomyces cerevisiae S288C
Source: Gene Ontology annotations
Aspect: biological process
Evidence codes: IBA biological aspect of ancestor; IDA direct assay; IEA electronic annotation; RCA reviewed computational analysis

Genes annotated directly (7):
- ADE3 (trifunctional formate-tetrahydrofolate ligase/methenyltetrahydrofolate cyclohydrolase/methylenetetrahydrofolate dehydrogenase ADE3): involved in, IBA; IEA; RCA
- FAU1 (5-formyltetrahydrofolate cyclo-ligase): involved in, IBA; RCA
- MET12 (methylenetetrahydrofolate reductase (NAD(P)H) MET12): involved in, IDA PMID:10600168; IBA; IEA; RCA
- MET13 (methylenetetrahydrofolate reductase (NAD(P)H) MET13): involved in, IBA; IEA; RCA
- MIS1 (trifunctional formate-tetrahydrofolate ligase/methenyltetrahydrofolate cyclohydrolase/methylenetetrahydrofolate dehydrogenase MIS1): involved in, IBA; IEA; RCA
- SHM1 (glycine hydroxymethyltransferase SHM1): involved in, IEA; RCA
- SHM2 (glycine hydroxymethyltransferase SHM2): involved in, IEA; RCA

Genes annotated directly: involved in, RCA (8):
ABZ1, ABZ2, CDC21, DFR1, FOL1, FOL2, FOL3, MTD1

Complexes and other annotated entities (1):
- Glycine decarboxylase multienzyme complex: involved in, RCA

GO term: tetrahydrofolate interconversion
The chemical reactions and pathways by which one-carbon (C1) units are transferred between tetrahydrofolate molecules, to synthesize other tetrahydrofolate molecules.
Identifier: GO:0035999
Synonyms: folate cycle; folate transformations
Parent terms: is a one-carbon metabolic process; is a tetrahydrofolate biosynthetic process
